Organism: Xenopus laevis
Source: Gene Ontology annotations
Aspect: molecular function
Evidence codes: IEA electronic annotation; ISS sequence or structural similarity

Genes annotated directly (3):
- ago2.L (argonaute 2, RISC catalytic component L homeolog): enables, ISS; IEA
- ago2.S (argonaute 2, RISC catalytic component S homeolog): enables, IEA
- eif3d.S (eukaryotic translation initiation factor 3 subunit D S homeolog): enables, ISS; IEA

GO term: mRNA cap binding
Binding to a 7-methylguanosine (m7G) group or derivative located at the 5' end of an mRNA molecule.
Identifier: GO:0098808
Parent terms: is a RNA cap binding; is a mRNA binding
